Young neuron, Brain
Homo sapiens, CellMarker 2.0

Papers: Midbrain organoids mimic early embryonic neurodevelopment and recapitulate LRRK2-p.Gly2019Ser-associated gene expression. American journal of human genetics 2022 (PMID 35077669) | Microglia integration into human midbrain organoids leads to increased neuronal maturation and functionality. Glia 2022 (PMID 35262217)
Tissue: Brain
Condition: normal

Marker genes (4):
- DCX (doublecortin): experiment (PMID 35077669, 35262217)
- NCAM1 (neural cell adhesion molecule 1): experiment (PMID 35077669)
- STMN1 (stathmin 1): experiment (PMID 35077669, 35262217)
- SYP (synaptophysin): experiment (PMID 35262217)
